# beta-Mercaptolactate-Cysteine Disulfiduria

Organism: Homo sapiens
Source: SMPDB, Enrichment Map gene sets

Genes (9):
CARS1, GOT1, MPST, CTH, CDO1, GCLM, CTNS, LDHA, GCLC

Identifier: SMP0000499
